Organism: Caenorhabditis elegans
Source: WormEnrichr library Phenotypes WormBase 2018
Set type: genes associated with a phenotype

Genes (33):
- che-11 (WD_REPEATS_REGION domain-containing protein)
- che-13 (Intraflagellar transport protein che-13)
- che-14 (SSD domain-containing protein)
- che-2 (WD_REPEATS_REGION domain-containing protein)
- che-3 (Cytoplasmic dynein 2 heavy chain 1)
- col-34 (Cuticle collagen 34)
- daf-10 (Intraflagellar transport protein 122 homolog)
- daf-19 (RFX-like transcription factor daf-19)
- dbl-1 (Protein dbl-1)
- dpy-11 (Thioredoxin-related transmembrane protein 1)
- dpy-18 (Prolyl 4-hydroxylase subunit alpha-1)
- dpy-22 (Mediator of RNA polymerase II transcription subunit 12)
- egl-27 (Egg-laying defective protein 27;GATA-type domain-containing protein)
- hmg-1.2 (High mobility group protein 1.2)
- icd-1 (Transcription factor BTF3 homolog)
- kal-1 (WAP-type 'four-disulfide core)
- lam-1 (Laminin subunit beta-1)
- let-23 (Receptor tyrosine-protein kinase let-23;receptor protein-tyrosine kinase)
- lin-32 (Protein lin-32)
- mab-20 (Semaphorin-2A)
- mab-7 (Protein male abnormal 7)
- ned-8 (Ubiquitin-like protein NEDD8)
- osm-1 (Intraflagellar transport protein osm-1)
- osm-5 (Intraflagellar transport protein 88 homolog)
- osm-6 (Intraflagellar transport protein 52 C-terminal domain-containing protein)
- ram-1
- ram-2 (Nematode cuticle collagen N-terminal domain-containing protein)
- ram-5 (ZP domain-containing protein)
- sma-2 (Dwarfin sma-2;MH2 domain-containing protein)
- sma-3 (Dwarfin sma-3)
- sqt-1 (Cuticle collagen sqt-1)
- ten-1 (EGF-like domain-containing protein;Teneurin-1;Tox-GHH domain-containing protein)
- ykt-6 (synaptobrevin family protein)

Set: male ray morphology variant WBPhenotype:0000505
